GPe-NDB-SI LHX6-LHX8-GBX1 GABA, allen brain
Homo sapiens, Human Reference Atlas ASCT+B tables

Located in: gray matter of forebrain
Organ: allen brain
References: https://doi.org/10.64898/2025.12.15.694520

Gene markers (2):
ELFN1 GBX1
